GO term: myotube differentiation
Species: Rattus norvegicus
Database: Gene Ontology annotations
Description: The process in which a relatively unspecialized cell acquires specialized features of a myotube cell. Myotube differentiation starts with myoblast fusion and the appearance of specific cell markers (this is the cell development step). Then individual myotubes can fuse to form bigger myotubes and start to contract. Myotubes are multinucleated cells that are formed when proliferating myoblasts exit the cell cycle, differentiate and fuse.
Identifier: GO:0014902
Parent terms: is a striated muscle cell differentiation
Child terms with annotated genes: myoblast fusion (31); myotube cell development (40); myotube differentiation involved in skeletal muscle regeneration (9); skeletal muscle fiber differentiation (8)
Aspect: biological process
Evidence codes: IEA electronic annotation; IEP expression pattern; IMP mutant phenotype; ISO sequence orthology

Genes annotated directly (7):
- Avpr1a (arginine vasopressin receptor 1A): involved in, IEP PMID:18021262
- Mef2c (myocyte enhancer factor 2C): involved in, ISO
- Myef2 (myelin expression factor 2): involved in, ISO
- Myog (myogenin): acts upstream of or within, ISO | involved in, IMP PMID:1696254
- Ski (Ski proto-oncogene): acts upstream of or within, ISO | involved in, IEA; ISO
- Sort1 (sortilin 1): involved in, ISO
- Trdn (triadin): involved in, IEP PMID:10713145

Genes annotated directly: acts upstream of or within, ISO (16):
Nfatc3, Shh, Hacd1, Myod1, Wnt1, Met, Gsk3b, Cav3, Igf1, Arrdc2, Igfn1, Stim1, Ins2, Large1, Barx2, Gpx1

Further genes annotated to more specific terms (64):
- Lmod3 (leiomodin 3)
- Acta1 (actin, alpha 1, skeletal muscle)
- Cdon (cell adhesion associated, oncogene regulated)
- Pitx2 (paired-like homeodomain 2)
- Homer1 (homer scaffold protein 1)
- Fkrp (fukutin related protein)
- Xk (X-linked Kx blood group antigen, Kell and VPS13A binding protein)
- Trim63 (tripartite motif containing 63)
- Cacna1s (calcium voltage-gated channel subunit alpha1 S)
- Fer1l5 (fer-1-like family member 5)
- Casp1 (caspase 1)
- Stac3 (SH3 and cysteine rich domain 3)
- Myorg (myogenesis regulating glycosidase)
- Mymk (myomaker, myoblast fusion factor)
- Six4 (SIX homeobox 4)
- P2rx2 (purinergic receptor P2X 2)
- Cd81 (Cd81 molecule)
- Cd9 (CD9 molecule)
- Dyrk1b (dual specificity tyrosine phosphorylation regulated kinase 1B)
- Cntnap1 (contactin associated protein 1)
- Bcl9 (BCL9, transcription coactivator)
- Fktn (fukutin)
- Col6a1 (collagen type VI alpha 1 chain)
- Cav2 (caveolin 2)
- B4galnt2 (beta-1,4-N-acetyl-galactosaminyl transferase 2)
- Ppif (peptidylprolyl isomerase F)
- Dock2 (dedicator of cytokinesis 2)
- Ervfrd-1 (endogenous retrovirus group FRD member 1, envelope)
- Smo (smoothened, frizzled class receptor)
- Itgb1 (integrin subunit beta 1)
- Dock5 (dedicator of cytokinesis 5)
- Adamts15 (ADAM metallopeptidase with thrombospondin type 1 motif, 15)
- Selenon (selenoprotein N)
- Ptgfrn (prostaglandin F2 receptor inhibitor)
- Cast (calpastatin)
- Bin3 (bridging integrator 3)
- Kel (Kell metallo-endopeptidase (Kell blood group))
- Adamts5 (ADAM metallopeptidase with thrombospondin type 1 motif, 5)
- Cntnap2 (contactin associated protein 2)
- Klhl40 (kelch-like family member 40)
- Ark2n (arkadia (RNF111) N-terminal like PKA signaling regulator 2N)
- Smyd3 (SET and MYND domain containing 3)
- Neo1 (neogenin 1)
- Dmd (dystrophin)
- Ppp3ca (protein phosphatase 3 catalytic subunit alpha)
- Klf5 (KLF transcription factor 5)
- Pmp22 (peripheral myelin protein 22)
- Dcaf8 (DDB1 and CUL4 associated factor 8)
- Plekho1 (pleckstrin homology domain containing O1)
- Tanc1 (tetratricopeptide repeat, ankyrin repeat and coiled-coil containing 1)
- Spg11 (SPG11 vesicle trafficking associated, spatacsin)
- Dner (delta/notch-like EGF repeat containing)
- Nphs1 (NPHS1 adhesion molecule, nephrin)
- Nfatc2 (nuclear factor of activated T-cells 2)
- Rcan1 (regulator of calcineurin 1)
- Tmem182 (transmembrane protein 182)
- Capn2 (calpain 2)
- Wnt10b (Wnt family member 10B)
- Mymx (myomixer, myoblast fusion factor)
- Ryr1 (ryanodine receptor 1)
- Plec (plectin)
- Adgrb3 (adhesion G protein-coupled receptor B3)
- Myh9 (myosin, heavy chain 9)
- Ppp3cb (protein phosphatase 3 catalytic subunit beta)
